alpha9-beta1 integrin-vascular cell adhesion molecule-1 complex (GO:0071065)
Homo sapiens, miEAA, GO Annotations indirect mature

microRNAs (83):
hsa-miR-1247-3p hsa-miR-126-3p hsa-miR-1273h-3p hsa-miR-1277-5p hsa-miR-130a-5p hsa-miR-136-5p hsa-miR-155-5p hsa-miR-15a-3p hsa-miR-181a-5p hsa-miR-181b-5p hsa-miR-181c-5p hsa-miR-181d-5p hsa-miR-1827 hsa-miR-186-5p hsa-miR-190a-3p hsa-miR-1910-3p hsa-miR-200a-3p hsa-miR-211-3p hsa-miR-2116-5p hsa-miR-219b-3p hsa-miR-22-5p hsa-miR-23a-3p hsa-miR-23b-3p hsa-miR-23c hsa-miR-2467-3p
hsa-miR-302f hsa-miR-3127-5p hsa-miR-3145-5p hsa-miR-3183 hsa-miR-3612 hsa-miR-3678-3p hsa-miR-3691-3p hsa-miR-377-5p hsa-miR-3929 hsa-miR-4252 hsa-miR-4257 hsa-miR-4262 hsa-miR-4270 hsa-miR-4433a-3p hsa-miR-4441 hsa-miR-4478 hsa-miR-4529-5p hsa-miR-455-3p hsa-miR-4649-3p hsa-miR-4677-5p hsa-miR-4683 hsa-miR-4722-5p hsa-miR-4723-3p hsa-miR-4768-3p hsa-miR-485-5p
hsa-miR-5011-5p hsa-miR-506-5p hsa-miR-5092 hsa-miR-519d-5p hsa-miR-548ae-3p hsa-miR-548ah-3p hsa-miR-548aj-3p hsa-miR-548am-3p hsa-miR-548aq-3p hsa-miR-548j-3p hsa-miR-548x-3p hsa-miR-5694 hsa-miR-6074 hsa-miR-6086 hsa-miR-6499-3p hsa-miR-650 hsa-miR-6511a-5p hsa-miR-6516-5p hsa-miR-665 hsa-miR-6754-5p hsa-miR-6769b-3p hsa-miR-6807-5p hsa-miR-6808-5p hsa-miR-6844 hsa-miR-6845-3p
hsa-miR-6856-3p hsa-miR-6884-5p hsa-miR-6888-5p hsa-miR-6893-5p hsa-miR-7110-3p hsa-miR-7160-5p hsa-miR-940 hsa-miR-96-3p
